Organism: Homo sapiens
Source: Harmonizome dataset GO Molecular Function Annotations 2025
Set type: molecular function
Association: gene-molecular function associations from curated gene annotations
Measurement: association by literature curation

Genes (517):
AASDHPPT, ABL1, ABL2, ACER3, ACVR1C, ADAM8, ADAMTS13, ADCY2, ADGRL3, ADGRV1, ADPRH, ADPRS, AGRN, AIF1, AIF1L, ALOX15B, ALPL, ALPP, AMY1A, AMY1B, AMY1C, AMY2A, ANXA1, ANXA13, ANXA4,
ANXA8L1, AOAH, AOC1, AOC3, APCS, APEX1, APOE, ARSA, ASAH2, ASPH, ASPN, ASTN2, ATP10D, ATP2A1, ATP2A2, ATP2B4, ATP2C1, ATP4A, BAIAP3, BCL2L10, BNIP2, BRAF, BRSK1, BRSK2, C1D,
C1R, C2CD5, CABCOCO1, CABP4, CABP5, CABS1, CABYR, CALB1, CALB2, CALM1, CALM2, CALM3, CALML3, CALML4, CALML5, CALML6, CALR, CALR3, CALU, CAMKK2, CANT1, CANX, CAPN1, CAPN3, CASQ1,
CASQ2, CASR, CCDC47, CD320, CDC123, CDC42BPA, CDC42BPB, CDC42BPG, CDH2, CDH24, CDHR5, CDK5R1, CEMIP2, CERK, CETN1, CETN2, CETN3, CHORDC1, CHP2, CIB1, CIB2, CIB3, CIB4, CILK1, CISD3,
CLASP1, CLEC3B, CLEC4A, CLEC4E, CLEC6A, CLXN, CLYBL, COLEC11, COMP, COPS2, CPNE1, CPNE6, CPSF3, CRACR2A, CRNN, CSGALNACT1, CSRP1, DCTPP1, DHH, DHX36, DIS3L2, DMTF1, DNASE1L2, DNASE1L3, DNER,
DPM1, DSC3, DSG1, DSG2, DSG3, DSG4, DSPP, DUOX2, DUT, DXO, DYRK2, DYRK3, DYSF, EFCAB11, EFCAB9, EFHD1, EFHD2, EML1, ENDOG, ENDOV, ENOSF1, ENPP1, ENPP2, ENPP3, EPHX2,
ERN1, ERN2, ESYT1, ESYT2, ESYT3, EXD2, EXTL3, EYA2, F9, FAN1, FARSA, FARSB, FBLN1, FBN1, FBP1, FEN1, FER1L5, FIGNL1, FKBP9, FOXK2, FSCB, GALNT3, GCA, GCLC, GEN1,
GJB2, GLCE, GMNN, GNAI1, GPRIN1, GRM7, GSN, GUCA1ANB-GUCA1A, GUCA1B, GUCA1C, HMGCL, HMGCLL1, HPCA, HPCAL1, HPCAL4, HPGDS, HPRT1, HRC, HRNR, HSP90B1, HSPA5, HSPE1, IDH1, IDH2, IDH3A,
IDH3G, IDI1, IDS, IGFBP3, IHH, ILK, IMPA1, IQGAP1, IRAK3, ITGA5, ITGB1, ITIH1, ITLN1, ITPR1, ITPR2, ITPR3, ITSN1, KCNIP1, KCNIP2, KCNIP3, KCNIP4, KRTAP11-1, LATS1, LETM1, LIG4,
LMAN1, LOC102724428, LOXL2, LPL, LRP2, LRRK2, LTBP4, MAN1B1, MAN1C1, MAP2K7, MAP3K20, MAP3K5, MAP3K6, MAPK12, MARK1, MARK2, MASP1, MAST2, MBLAC1, MCTP1, MCTP2, MED12, MELK, MEX3B, MICU1,
MICU2, MICU3, MMP1, MMP12, MMP13, MORC2, MOV10L1, MSH2, MSH6, MT1A, MT1B, MT1E, MT1F, MT1G, MT1H, MT1HL1, MT1M, MT1X, MT2A, MT3, MT4, MTHFD2, MTPAP, MVK, MYCBP2,
MYL10, MYL11, MYL2, MYL5, MYL7, MYOF, NAALADL1, NCALD, NCS1, NDUFAB1, NEK6, NELL2, NIM1K, NLK, NLRC4, NME1, NOAZFP, NOL3, NOTCH4, NRXN1, NT5C1A, NT5C3A, NUAK2, NUCB1, NUCB2,
NUDT12, NUDT16, NUDT19, NUDT22, NUDT3, NUDT5, NUDT7, NUDT8, OC90, OCM, OCM2, OTOF, OTOL1, OXSR1, PADI1, PADI4, PAPOLA, PAPOLG, PCDHA4, PCDHA7, PCDHB16, PCDHB6, PCDHB8, PCK1, PCLO,
PCP4, PDCD6, PDE2A, PDXK, PDXP, PGM1, PGP, PI4K2A, PIF1, PINK1, PIR, PITPNM1, PITPNM2, PITPNM3, PKD2L1, PLA2G10, PLA2G1B, PLA2G2A, PLA2G2C, PLA2G2D, PLA2G2E, PLA2G2F, PLA2G4A, PLA2G4B, PLA2G4C,
PLA2G4D, PLA2G4E, PLA2G4F, PLA2G5, PLK1, PLOD3, PLSCR1, PLSCR2, PLSCR3, PLSCR4, PM20D1, PNLIPRP1, PNLIPRP2, POLK, POLR1A, POLR2A, POLR3A, PON1, POSTN, PPP1CA, PPP3CA, PPP3CB, PPP3R1, PRIM1, PRKACB,
PRKD2, PRNP, PRSS2, PRSS3, PRTFDC1, PSPH, PVALB, RAG1, RAN, RAP2A, RAPGEF2, RASGRP1, RASGRP2, RASGRP3, RCAN1, RCAN2, RCN1, RCN3, RCVRN, REG4, RET, REXO2, RGN, RHEB, RPE,
RPEL1, RPH3A, RRAGC, RTN4, RUNX1, RYR1, S100A1, S100A10, S100A11, S100A12, S100A13, S100A14, S100A2, S100A3, S100A4, S100A5, S100A6, S100A7, S100A7A, S100A8, S100A9, S100B, S100G, S100P, S100Z,
SCGN, SCIN, SCUBE1, SDF4, SELENOP, SELL, SEPTIN4, SHH, SIK2, SIK3, SLC25A12, SLC25A13, SLC25A23, SLC25A24, SLC39A4, SLC48A1, SLC8A1, SLIT2, SLIT3, SMOC2, SNCA, SNCB, SNN, SNRK, SNTN,
SPARC, SPARCL1, SPHK1, SPOCK1, SPOCK2, SPOCK3, SRI, SRPK1, SRPK2, SRR, STIM1, STIM2, STK11, STK24, STK26, STK38, STK38L, STK4, SYT10, SYT12, SYT5, TCHH, TDG, TDP2, TESC,
TESMIN, TGM2, TGM3, THBS1, THBS3, THBS4, THG1L, THTPA, TKT, TNFAIP6, TNNI3, TOP2A, TOX4, TPD52, TPGS1, TPM4, TPPP, TPT1, TREX1, TREX2, TRIM27, TRPM2, TRPM4, TRPM5, TSSK1B,
TSSK2, TSSK3, TSSK4, TSSK6, TTR, TTYH2, TTYH3, TUBB4A, TUFM, UBA2, VIL1, VSNL1, WRN, XXYLT1, XYLT2, YDJC, ZNF395

Gene set: metal ion binding
Interacting selectively and non-covalently with any metal ion. (Gene Ontology, GO_0046872)
Link: http://amigo.geneontology.org/amigo/term/GO:0046872
